GO term: autosome
Species: Macaca mulatta
Database: Gene Ontology annotations
Description: Any chromosome other than a sex chromosome.
Identifier: GO:0030849
Parent terms: is a chromosome
Aspect: cellular component
Evidence codes: IEA electronic annotation

Genes annotated directly (3):
- SIN3B (SIN3 transcription regulator family member B): located in, IEA
- MAEL (maelstrom spermatogenic transposon silencer): located in, IEA
- SYCP1 (synaptonemal complex protein 1): located in, IEA
